Phenotype: decreased cell population growth on lysine and serine nitrogen source (part 2 of 2)
Species: Schizosaccharomyces pombe
Database: PomBase single-locus phenotype annotations
Description: A vegetative cell population growth phenotype in which cell growth is decreased relative to normal in a medium containing lysine and serine as nitrogen sources.
Identifier: FYPO:0009092
Synonyms: decreased vegetative cell growth on lysine and serine nitrogen source
Parent terms: is a decreased vegetative cell population growth

Genes whose perturbation gives this phenotype, continued:
- pet2: pet2delta (deletion, cell growth assay) PMID:37787768
- pet801 (mitochondrial carrier, S-adenosylmethionine): pet801delta (deletion, cell growth assay) PMID:37787768
- pex1: pex1delta (deletion, cell growth assay) PMID:37787768
- pex12 (ubiquitin-protein ligase E3): pex12delta (deletion, cell growth assay) PMID:37787768
- pex13: pex13delta (deletion, cell growth assay) PMID:37787768
- pex14: pex14delta (deletion, cell growth assay) PMID:37787768
- pex19 (protein Pex19): pex19delta (deletion, cell growth assay) PMID:37787768
- pex5: pex5delta (deletion, cell growth assay) PMID:37787768
- pex8: pex8delta (deletion, cell growth assay) PMID:37787768
- pfk1: pfk1delta (deletion, cell growth assay) PMID:37787768
- pfl8: pfl8delta (deletion, cell growth assay) PMID:37787768
- pho841: pho841delta (deletion, cell growth assay) PMID:37787768
- pht1: pht1delta (deletion, cell growth assay) PMID:37787768
- pib2: pib2delta (deletion, cell growth assay) PMID:37787768
- pka1: pka1delta (deletion, cell growth assay) PMID:37787768
- plb3: plb3delta (deletion, cell growth assay) PMID:37787768
- plb5: plb5delta (deletion, cell growth assay) PMID:37787768
- pld1 (phospholipase D Pld1): pld1delta (deletion, cell growth assay) PMID:37787768
- plp1: plp1delta (deletion, cell growth assay) PMID:37787768
- plr1: plr1delta (deletion, cell growth assay) PMID:37787768
- pmc3: pmc3delta (deletion, cell growth assay) PMID:37787768
- pmd1 (leptomycin transmembrane transporter Pmd1): pmd1delta (deletion, cell growth assay) PMID:37787768
- pmp3: pmp3delta (deletion, cell growth assay) PMID:37787768
- pmr1: pmr1delta (deletion, cell growth assay) PMID:37787768
- png2: png2delta (deletion, cell growth assay) PMID:37787768
- pnu1: pnu1delta (deletion, cell growth assay) PMID:37787768
- pof4: pof4delta (deletion, cell growth assay) PMID:37787768
- pof7 (F-box protein Pof7): pof7delta (deletion, cell growth assay) PMID:37787768
- pop2: pop2delta (deletion, cell growth assay) PMID:37787768
- pos5 (NADH kinase Pos5): pos5delta (deletion, cell growth assay) PMID:37787768
- ppa1: ppa1delta (deletion, cell growth assay) PMID:37787768
- pph3: pph3delta (deletion, cell growth assay) PMID:37787768
- ppk18: ppk18delta (deletion, cell growth assay) PMID:37787768
- ppk26: pan302delta (deletion, cell growth assay) PMID:37787768
- ppr1: ppr1delta (deletion, cell growth assay) PMID:37787768
- ppr5: ppr5delta (deletion, cell growth assay) PMID:37787768
- pqr1: pqr1delta (deletion, cell growth assay) PMID:37787768
- prm1: prm1delta (deletion, cell growth assay) PMID:37787768
- prw1: prw1delta (deletion, cell growth assay) PMID:37787768
- psg1 (protein psg1): psg1delta (deletion, cell growth assay) PMID:37787768
- psg2: psg2delta (deletion, cell growth assay) PMID:37787768
- psl1: psl1delta (deletion, cell growth assay) PMID:37787768
- pso2: pso2delta (deletion, cell growth assay) PMID:37787768
- pth1 (peptidyl-tRNA hydrolase Pth1): pth1delta (deletion, cell growth assay) PMID:37787768
- pth3: pth3delta (deletion, cell growth assay) PMID:37787768
- pub1: pub1delta (deletion, cell growth assay) PMID:37787768
- puf1: puf1delta (deletion, cell growth assay) PMID:37787768
- puf5: puf5delta (deletion, cell growth assay) PMID:37787768
- pus1 (tRNA/U2 snRNA pseudouridine synthase Lsp1): pus1delta (deletion, cell growth assay) PMID:37787768
- pus7: pus7delta (deletion, cell growth assay) PMID:37787768
- pxp2: pxp2delta (deletion, cell growth assay) PMID:37787768
- pzh1: pzh1delta (deletion, cell growth assay) PMID:37787768
- qcr10: qcr10delta (deletion, cell growth assay) PMID:37787768
- qcr8: qcr8delta (deletion, cell growth assay) PMID:37787768
- rad17: rad17delta (deletion, cell growth assay) PMID:37787768
- rad26 (ATR checkpoint kinase regulatory subunit Rad26): rad26delta (deletion, cell growth assay) PMID:37787768
- raf1: raf1delta (deletion, cell growth assay) PMID:37787768
- rap1: rap1delta (deletion, cell growth assay) PMID:37787768
- rav1: rav1delta (deletion, cell growth assay) PMID:37787768
- rbk1: rbk1delta (deletion, cell growth assay) PMID:37787768
- rbm10: rbm10delta (deletion, cell growth assay) PMID:37787768
- rbm8: rbm8delta (deletion, cell growth assay) PMID:37787768
- rcd1 (CCR4-NOT complex subunit Rcd1): rcd1delta (deletion, cell growth assay) PMID:37787768
- rcf2: rcf2delta (deletion, cell growth assay) PMID:37787768
- rec6 (meiotic recombination protein Rec6): rec6delta (deletion, cell growth assay) PMID:37787768
- res2: res2delta (deletion, cell growth assay) PMID:37787768
- rex1 (3'-5'- exoribonuclease Rex1): rex1delta (deletion, cell growth assay) PMID:37787768
- rex3 (exonuclease Rex3): rex3delta (deletion, cell growth assay) PMID:37787768
- rga3: rga3delta (deletion, cell growth assay) PMID:37787768
- rga7: rga7delta (deletion, cell growth assay) PMID:37787768
- rgp1: rgp1delta (deletion, cell growth assay) PMID:37787768
- rho2: rho2delta (deletion, cell growth assay) PMID:37787768
- rhp41: rhp41delta (deletion, cell growth assay) PMID:37787768
- ric1: ric1delta (deletion, cell growth assay) PMID:37787768
- rmn1 (MTREC (exosome adaptor) complex RNA-binding subunit Rmn1): rmn1delta (deletion, cell growth assay) PMID:37787768
- rmr1: rmr1delta (deletion, cell growth assay) PMID:37787768
- rmt3: rmt3delta (deletion, cell growth assay) PMID:37787768
- rnc1 (RNA-binding protein Rnc1): rnc1delta (deletion, cell growth assay) PMID:37787768
- rnf10: rnf10delta (deletion, cell growth assay) PMID:37787768
- rnf170: rnf170delta (deletion, cell growth assay) PMID:37787768
- rns1: rns1delta (deletion, cell growth assay) PMID:37787768
- rpb9 (DNA-directed RNA polymerase II core subunit Rpb9): rpb9delta (deletion, cell growth assay) PMID:37787768
- rpl1001 (60S ribosomal protein L10): rpl1001delta (deletion, cell growth assay) PMID:37787768
- rpl1202: rpl1202delta (deletion, cell growth assay) PMID:37787768
- rpl2001: rpl2001delta (deletion, cell growth assay) PMID:37787768
- rpl3702: rpl3702delta (deletion, cell growth assay) PMID:37787768
- rpl3802: rpl3802delta (deletion, cell growth assay) PMID:37787768
- rpm1 (3' ssRNA-specific 3'-to-5' exonuclease): rpm1delta (deletion, cell growth assay) PMID:37787768
- rpn10: rpn10delta (deletion, cell growth assay) PMID:37787768
- rpp201: rpp201delta (deletion, cell growth assay) PMID:37787768
- rps001: rps001delta (deletion, cell growth assay) PMID:37787768
- rps1202: rps1202delta (deletion, cell growth assay) PMID:37787768
- rps3002: rps3002delta (deletion, cell growth assay) PMID:37787768
- rps801 (40S ribosomal protein eS8): rps801delta (deletion, cell growth assay) PMID:37787768
- rps901 (40S ribosomal protein S9): rps901delta (deletion, cell growth assay) PMID:37787768
- rrp16: rrp16delta (deletion, cell growth assay) PMID:37787768
- rsa1: rsa1delta (deletion, cell growth assay) PMID:37787768
- rsc1: rsc1delta (deletion, cell growth assay) PMID:37787768
- rsc58: rsc58delta (deletion, cell growth assay) PMID:37787768
- rsm1 (zinc finger C3HC-type containing RNA export factor Rsm1): rsm1delta (deletion, cell growth assay) PMID:37787768
- saf1: saf1delta (deletion, cell growth assay) PMID:37787768
- sdc1: sdc1delta (deletion, cell growth assay) PMID:37787768
- sdh3: sdh3delta (deletion, cell growth assay) PMID:37787768
- sdh8: sdh8delta (deletion, cell growth assay) PMID:37787768
- sds21: sds21delta (deletion, cell growth assay) PMID:37787768
- sec28: sec28delta (deletion, cell growth assay) PMID:37787768
- sec63: sec63delta (deletion, cell growth assay) PMID:37787768
- sec65: sec65delta (deletion, cell growth assay) PMID:37787768
- seh1: seh1delta (deletion, cell growth assay) PMID:37787768
- set3: set3delta (deletion, cell growth assay) PMID:37787768
- sft1: sft1delta (deletion, cell growth assay) PMID:37787768
- sgo2 (shugoshin Sgo2): sgo2delta (deletion, cell growth assay) PMID:37787768
- she9: she9delta (deletion, cell growth assay) PMID:37787768
- sif3: sif3delta (deletion, cell growth assay) PMID:37787768
- sip1: sip1delta (deletion, cell growth assay) PMID:37787768
- siw14: siw14delta (deletion, cell growth assay) PMID:37787768
- sks2: sks2delta (deletion, cell growth assay) PMID:37787768
- slr1: slr1delta (deletion, cell growth assay) PMID:37787768
- snz1: snz1delta (deletion, cell growth assay) PMID:37787768
- sod2: sod2delta (deletion, cell growth assay) PMID:37787768
- SPBC460.04c: SPBC460.04cdelta (deletion, cell growth assay) PMID:37787768
- spc1: spc1delta (deletion, cell growth assay) PMID:37787768
- spc2: spc2delta (deletion, cell growth assay) PMID:37787768
- spd2: spd2delta (deletion, cell growth assay) PMID:37787768
- spe1: spe1delta (deletion, cell growth assay) PMID:37787768
- spn6: spn6delta (deletion, cell growth assay) PMID:37787768
- SPOM_SPAC1039.04: SPAC1039.04delta (deletion, cell growth assay) PMID:37787768
- SPOM_SPAC1071.09C: djc9delta (deletion, cell growth assay) PMID:37787768
- SPOM_SPAC11D3.03C: SPAC11D3.03cdelta (deletion, cell growth assay) PMID:37787768
- SPOM_SPAC14C4.04: SPAC14C4.04delta (deletion, cell growth assay) PMID:37787768
- SPOM_SPAC16A10.03C: SPAC16A10.03cdelta (deletion, cell growth assay) PMID:37787768
- SPOM_SPAC17A5.19: SPAC17A5.19delta (deletion, cell growth assay) PMID:37787768
- SPOM_SPAC1834.13 (uncharacterized protein): SPAC1834.13delta (deletion, cell growth assay) PMID:37787768
- SPOM_SPAC1B3.01C: SPAC1B3.01cdelta (deletion, cell growth assay) PMID:37787768
- SPOM_SPAC1F12.10C: SPAC1F12.10cdelta (deletion, cell growth assay) PMID:37787768
- SPOM_SPAC23A1.14C: SPAC23A1.14cdelta (deletion, cell growth assay) PMID:37787768
- SPOM_SPAC23C4.09C: SPAC23C4.09cdelta (deletion, cell growth assay) PMID:37787768
- SPOM_SPAC23H3.04: SPAC23H3.04delta (deletion, cell growth assay) PMID:37787768
- SPOM_SPAC25G10.01: SPAC25G10.01delta (deletion, cell growth assay) PMID:37787768
- SPOM_SPAC26A3.11: SPAC26A3.11delta (deletion, cell growth assay) PMID:37787768
- SPOM_SPAC26F1.08C: SPAC26F1.08cdelta (deletion, cell growth assay) PMID:37787768
- SPOM_SPAC29E6.09: SPAC29E6.09delta (deletion, cell growth assay) PMID:37787768
- SPOM_SPAC2C4.09: SPAC2C4.09delta (deletion, cell growth assay) PMID:37787768
- SPOM_SPAC2F3.07C: SPAC2F3.07cdelta (deletion, cell growth assay) PMID:37787768
- SPOM_SPAC30D11.14C: SPAC30D11.14cdelta (deletion, cell growth assay) PMID:37787768
- SPOM_SPAC3F10.12C: SPAC3F10.12cdelta (deletion, cell growth assay) PMID:37787768
- SPOM_SPAC3H1.06C: SPAC3H1.06cdelta (deletion, cell growth assay) PMID:37787768
- SPOM_SPAC3H1.08C: SPAC3H1.08cdelta (deletion, cell growth assay) PMID:37787768
- SPOM_SPAC4G8.04: SPAC4G8.04delta (deletion, cell growth assay) PMID:37787768
- SPOM_SPAC4G8.08 (mitochondrial iron ion transporter): mrs4delta (deletion, cell growth assay) PMID:37787768
- SPOM_SPAC4G9.19: SPAC4G9.19delta (deletion, cell growth assay) PMID:37787768
- SPOM_SPAC4H3.04C: SPAC4H3.04cdelta (deletion, cell growth assay) PMID:37787768
- SPOM_SPAC644.09: SPAC644.09delta (deletion, cell growth assay) PMID:37787768
- SPOM_SPAC683.03: SPAC683.03delta (deletion, cell growth assay) PMID:37787768
- SPOM_SPAC694.02: SPAC694.02delta (deletion, cell growth assay) PMID:37787768
- SPOM_SPAC7D4.13C: SPAC7D4.13cdelta (deletion, cell growth assay) PMID:37787768
- SPOM_SPAC823.09C: SPAC823.09cdelta (deletion, cell growth assay) PMID:37787768
- SPOM_SPAC869.04: SPAC869.04delta (deletion, cell growth assay) PMID:37787768
- SPOM_SPAC977.15: SPAC977.15delta (deletion, cell growth assay) PMID:37787768
- SPOM_SPAPJ691.02: moh1delta (deletion, cell growth assay) PMID:37787768
- SPOM_SPBC1198.03C: SPBC1198.03cdelta (deletion, cell growth assay) PMID:37787768
- SPOM_SPBC1271.07C: SPBC1271.07cdelta (deletion, cell growth assay) PMID:37787768
- SPOM_SPBC1271.08C: SPBC1271.08cdelta (deletion, cell growth assay) PMID:37787768
- SPOM_SPBC13E7.07: SPBC13E7.07delta (deletion, cell growth assay) PMID:37787768
- SPOM_SPBC14C8.15: SPBC14C8.15delta (deletion, cell growth assay) PMID:37787768
- SPOM_SPBC1604.12: SPBC1604.12delta (deletion, cell growth assay) PMID:37787768
- SPOM_SPBC16H5.12C: SPBC16H5.12cdelta (deletion, cell growth assay) PMID:37787768
- SPOM_SPBC1703.13C: mir1delta (deletion, cell growth assay) PMID:37787768
- SPOM_SPBC1773.13: SPBC1773.13delta (deletion, cell growth assay) PMID:37787768
- SPOM_SPBC17A3.05C: SPBC17A3.05cdelta (deletion, cell growth assay) PMID:37787768
- SPOM_SPBC18E5.09C (uncharacterized protein): SPBC18E5.09cdelta (deletion, cell growth assay) PMID:37787768
- SPOM_SPBC18E5.10: SPBC18E5.10delta (deletion, cell growth assay) PMID:37787768
- SPOM_SPBC18E5.14C: SPBC18E5.14cdelta (deletion, cell growth assay) PMID:37787768
- SPOM_SPBC1E8.02: SPBC1E8.02delta (deletion, cell growth assay) PMID:37787768
- SPOM_SPBC21B10.15: SPBC21B10.15delta (deletion, cell growth assay) PMID:37787768
- SPOM_SPBC23G7.13C: SPBC23G7.13cdelta (deletion, cell growth assay) PMID:37787768
- SPOM_SPBC25B2.03: SPBC25B2.03delta (deletion, cell growth assay) PMID:37787768
- SPOM_SPBC25B2.10: cru1delta (deletion, cell growth assay) PMID:37787768
- SPOM_SPBC27B12.07: SPBC27B12.07delta (deletion, cell growth assay) PMID:37787768
- SPOM_SPBC28F2.05C: SPBC28F2.05cdelta (deletion, cell growth assay) PMID:37787768
- SPOM_SPBC2A9.14: SPBC2A9.14delta (deletion, cell growth assay) PMID:37787768
- SPOM_SPBC30D10.05C: nre1delta (deletion, cell growth assay) PMID:37787768
- SPOM_SPBC365.16 (uncharacterized protein): SPBC365.16delta (deletion, cell growth assay) PMID:37787768
- SPOM_SPBC4B4.12C: SPBC4B4.12cdelta (deletion, cell growth assay) PMID:37787768
- SPOM_SPBC530.11C: SPBC530.11cdelta (deletion, cell growth assay) PMID:37787768
- SPOM_SPBC577.03C: nat9delta (deletion, cell growth assay) PMID:37787768
- SPOM_SPBP23A10.11C: SPBP23A10.11cdelta (deletion, cell growth assay) PMID:37787768
- SPOM_SPBPB10D8.01: SPBPB10D8.01delta (deletion, cell growth assay) PMID:37787768
- SPOM_SPCC1235.18: SPCC1235.18delta (deletion, cell growth assay) PMID:37787768
- SPOM_SPCC1259.16: SPCC1259.16delta (deletion, cell growth assay) PMID:37787768
- SPOM_SPCC126.08C: SPCC126.08cdelta (deletion, cell growth assay) PMID:37787768
- SPOM_SPCC126.12: SPCC126.12delta (deletion, cell growth assay) PMID:37787768
- SPOM_SPCC1450.12 (uncharacterized protein): SPCC1450.12delta (deletion, cell growth assay) PMID:37787768
- SPOM_SPCC1672.11C: SPCC1672.11cdelta (deletion, cell growth assay) PMID:37787768
- SPOM_SPCC16C4.04: pex26delta (deletion, cell growth assay) PMID:37787768
- SPOM_SPCC18.03: SPCC18.03delta (deletion, cell growth assay) PMID:37787768
- SPOM_SPCC18.17C: hsm3delta (deletion, cell growth assay) PMID:37787768
- SPOM_SPCC191.01: SPCC191.01delta (deletion, cell growth assay) PMID:37787768
- SPOM_SPCC417.16: SPCC417.16delta (deletion, cell growth assay) PMID:37787768
- SPOM_SPCC4B3.13: SPCC4B3.13delta (deletion, cell growth assay) PMID:37787768
- SPOM_SPCC4F11.03C: SPCC4F11.03cdelta (deletion, cell growth assay) PMID:37787768
- SPOM_SPCC553.12C (transmembrane transporter): SPCC553.12cdelta (deletion, cell growth assay) PMID:37787768
- SPOM_SPCC622.01C (uncharacterized protein): SPCC622.01cdelta (deletion, cell growth assay) PMID:37787768
- SPOM_SPCC825.01: SPCC825.01delta (deletion, cell growth assay) PMID:37787768
- spp27: spp27delta (deletion, cell growth assay) PMID:37787768
- srm1 (spermidine synthase): srm1delta (deletion, cell growth assay) PMID:37787768
- sro1: sro1delta (deletion, cell growth assay) PMID:37787768
- srp40: srp40delta (deletion, cell growth assay) PMID:37787768
- ssp2: ssp2delta (deletion, cell growth assay) PMID:37787768
- sst2: sst2delta (deletion, cell growth assay) PMID:37787768
- sst4: sst4delta (deletion, cell growth assay) PMID:37787768
- sst6: sst6delta (deletion, cell growth assay) PMID:37787768
- stc1: stc1delta (deletion, cell growth assay) PMID:37787768
- ste24: ste24delta (deletion, cell growth assay) PMID:37787768
- sti1: sti1delta (deletion, cell growth assay) PMID:37787768
- svp26 (protein SVP26): svp26delta (deletion, cell growth assay) PMID:37787768
- swc2: swc2delta (deletion, cell growth assay) PMID:37787768
- swc5 (Swr1 complex subunit Swc5): swc5delta (deletion, cell growth assay) PMID:37787768
- tah18: tah18delta (deletion, cell growth assay) PMID:37787768
- tdh1: tdh1delta (deletion, cell growth assay) PMID:37787768
- tef103: tef103delta (deletion, cell growth assay) PMID:37787768
- thf1: thf1delta (deletion, cell growth assay) PMID:37787768
- thi5: thi5delta (deletion, cell growth assay) PMID:37787768
- tra1: tra1delta (deletion, cell growth assay) PMID:37787768
- tre1: tre1delta (deletion, cell growth assay) PMID:37787768
- trm1: trm1delta (deletion, cell growth assay) PMID:37787768
- trm140: trm140delta (deletion, cell growth assay) PMID:37787768
- trp1322: trp1322delta (deletion, cell growth assay) PMID:37787768
- tup11 (transcriptional corepressor Tup11): tup11delta (deletion, cell growth assay) PMID:37787768
- tyw1: tyw1delta (deletion, cell growth assay) PMID:37787768
- uap1: uap1delta (deletion, cell growth assay) PMID:37787768
- ubc13: ubc13delta (deletion, cell growth assay) PMID:37787768
- ubi4: ubi4delta (deletion, cell growth assay) PMID:37787768
- ubp15: ubp15delta (deletion, cell growth assay) PMID:37787768
- ubp4: ubp4delta (deletion, cell growth assay) PMID:37787768
- ubr11: ubr11delta (deletion, cell growth assay) PMID:37787768
- uch1: uch1delta (deletion, cell growth assay) PMID:37787768
- ucp6: ucp6delta (deletion, cell growth assay) PMID:37787768
- ucp8: ucp8delta (deletion, cell growth assay) PMID:37787768
- ugp1: ugp1delta (deletion, cell growth assay) PMID:37787768
- upf2: upf2delta (deletion, cell growth assay) PMID:37787768
- ura5: ura5delta (deletion, cell growth assay) PMID:37787768
- vps11 (HOPs complex subunit Pep5/Vps11): vps11delta (deletion, cell growth assay) PMID:37787768
- vps17: vps17delta (deletion, cell growth assay) PMID:37787768
- vps20: vps20delta (deletion, cell growth assay) PMID:37787768
- vps26: vps26delta (deletion, cell growth assay) PMID:37787768
- vps28: vps28delta (deletion, cell growth assay) PMID:37787768
- vps29: vps29delta (deletion, cell growth assay) PMID:37787768
- vps3: vps3delta (deletion, cell growth assay) PMID:37787768
- vps36: vps36delta (deletion, cell growth assay) PMID:37787768
- vps38: vps38delta (deletion, cell growth assay) PMID:37787768
- vps4 (AAA family ATPase Vps4): vps4delta (deletion, cell growth assay) PMID:37787768
- vps45 (vacuolar sorting protein Vps45): vps45delta (deletion, cell growth assay) PMID:37787768
- vps68: vps68delta (deletion, cell growth assay) PMID:37787768
- vps71: vps71delta (deletion, cell growth assay) PMID:37787768
- vps8 (WD repeat-containing protein Vps8): vps8delta (deletion, cell growth assay) PMID:37787768
- vps901: vps901delta (deletion, cell growth assay) PMID:37787768
- vsl1: vsl1delta (deletion, cell growth assay) PMID:37787768
- wdr44: wdr44delta (deletion, cell growth assay) PMID:37787768
- wis1: wis1delta (deletion, cell growth assay) PMID:37787768
- wwm2: wwm2delta (deletion, cell growth assay) PMID:37787768
- yip11: yip11delta (deletion, cell growth assay) PMID:37787768
- ymc1: ymc1delta (deletion, cell growth assay) PMID:37787768
- ypt7: ypt7delta (deletion, cell growth assay) PMID:37787768
- zrg17: zrg17delta (deletion, cell growth assay) PMID:37787768
